ATP-dependent peptidase activity
Macaca mulatta, Gene Ontology annotations

Catalysis of the hydrolysis of peptide bonds, driven by ATP hydrolysis.

Identifier: GO:0004176
Parent terms: is a peptidase activity; is a ATP-dependent activity
Aspect: molecular function
Evidence codes: IBA biological aspect of ancestor; IEA electronic annotation

Genes annotated directly (6):
- LONP2 (lon peptidase 2, peroxisomal): enables, IEA
- CLPP (caseinolytic mitochondrial matrix peptidase proteolytic subunit): enables, IBA; IEA
- LONP1 (lon peptidase 1, mitochondrial): enables, IEA; IBA
- AFG3L2 (AFG3 like matrix AAA peptidase subunit 2): enables, IEA
- SPG7 (SPG7 matrix AAA peptidase subunit, paraplegin): enables, IEA
- YME1L1 (YME1 like 1 ATPase): enables, IBA; IEA
